Organism: Homo sapiens
Source: Rat Genome Database disease ontology annotations
Evidence codes: IAGP association of genotype and phenotype; ISO sequence orthology

Genes annotated directly (8):
- MYCN (MYCN proto-oncogene, bHLH transcription factor): IAGP from ClinVar PMID:25741868
- MED12 (mediator complex subunit 12): IAGP from ClinVar PMID:25741868
- ALDH1A2 (aldehyde dehydrogenase 1 family member A2): ISO PMID:21492869 | severity, ISO PMID:23021139
- FGFR2 (fibroblast growth factor receptor 2): IAGP from ClinVar PMID:25741868; ISO PMID:15185216
- KDM5C (lysine demethylase 5C): IAGP from ClinVar PMID:25741868
- AMER1 (APC membrane recruitment protein 1): IAGP from ClinVar PMID:19079258
- GATA6 (GATA binding protein 6): IAGP from ClinVar PMID:25741868
- GLYR1 (glyoxylate reductase 1 homolog): IAGP from ClinVar PMID:25741868

Disease: duodenal atresia
An intestinal atresia that is characterized by congenital absence or complete closure of a portion of the lumen of the duodenum.
Identifier: DOID:0080216
Synonyms: duodenal stenosis; familial duodenal atresia
Parent terms: is a intestinal atresia; is a duodenal obstruction
